OMIM Gene-Disease Associations
Organism: Homo sapiens
Source: Harmonizome
Disease- or phenotype-causing gene mutations for heritable human diseases or phenotypes curated from biomedical publications

complement factor h deficiency: CFH
weaver syndrome: EZH2
  OMIM mapping confirmed by DO. [LS]. (Human Disease Ontology, DOID_14731)
geleophysic dysplasia 1: ADAMTSL2
neurodegeneration with brain iron accumulation 4: C19orf12
{leukemia, acute lymphocytic, susceptibility to, 1}: ALL1
hematuria, benign familial: COL4A3
mental retardation, autosomal dominant 13: DYNC1H1
fetal hemoglobin quantitative trait locus 4: HBFQTL4
metachromatic leukodystrophy due to sap-b deficiency: PSAP
[urate oxidase deficiency]: UOX
erythrocytosis due to bisphosphoglycerate mutase deficiency: BPGM
migraine, familial hemiplegic, 3: SCN1A
deafness, x-linked 4: SMPX
alcohol sensitivity, acute: ALDH2
{myocardial infarction susceptibility}: APOE
deafness, autosomal recessive 45: DFNB45
persistent mullerian duct syndrome, type i: AMH
{thromboembolism, susceptibility to}: MTHFR
{autoimmune disease, susceptibility to, 2}: AIS2
thrombocytopenic purpura, autoimmune: FCGR2C
microcephaly 4, primary, autosomal recessive: KNL1
cardiomyopathy, dilated, 1o: ABCC9
arrhythmogenic right ventricular dysplasia 9: PKP2
{breast-ovarian cancer, familial, susceptibility to, 3}: RAD51C
platelet glycoprotein iv deficiency: CD36
hydatidiform mole, recurrent, 1: NLRP7
?mental retardation, x-linked 101: MID2
?caudal duplication anomaly: AXIN1
dystonia, primary cervical: DRD5
{high density lipoprotein cholesterol, low serum, 3}: HDLC3
